Organism: Rattus norvegicus
Source: Gene Ontology annotations
Aspect: cellular component
Evidence codes: IDA direct assay; IEA electronic annotation; ISO sequence orthology

Genes annotated directly (9):
- Adcy10 (adenylate cyclase 10): located in, IDA PMID:22998876
- Aqp4 (aquaporin 4): located in, IDA PMID:29055082; IEA; ISO
- Atp1b2 (ATPase Na+/K+ transporting subunit beta 2): located in, ISO
- Clcn2 (chloride voltage-gated channel 2): located in, IDA PMID:11068136; IEA; ISO
- Gfap (glial fibrillary acidic protein): located in, IEA; ISO
- Hepacam (hepatic and glial cell adhesion molecule): located in, IEA; ISO
- Mlc1 (modulator of VRAC current 1): located in, IEA; ISO
- Mt3 (metallothionein 3): located in, IDA PMID:8911664
- Slc2a13 (solute carrier family 2 member 13): located in, IDA (part of astrocyte; part of hippocampal formation) PMID:11500374

Further genes annotated to more specific terms (3):
- Adgrg1 (adhesion G protein-coupled receptor G1)
- Eif2s1 (eukaryotic translation initiation factor 2 subunit alpha)
- Slc17a8 (solute carrier family 17 member 8)

GO term: astrocyte end-foot
Terminal process of astrocyte abutting non-neuronal surfaces in the brain.
Identifier: GO:0097450
Synonyms: astrocyte endfoot
Parent terms: is a astrocyte projection
Child terms with annotated genes: glial limiting end-foot (3)
